Organism: Gallus gallus
Source: miEAA, miRBase Cluster precursor

microRNAs (1):
- gga-mir-7470

microRNA set: chr5 55010406 55066294
